# GOBP_PYRAMIDAL_NEURON_MIGRATION_TO_CEREBRAL_CORTEX

Organism: Mus musculus
Source: MSigDB 2026.2.Mm, GO biological process

pyramidal neuron migration to cerebral cortex

Members (5):
- Adat2 (adenosine deaminase, tRNA-specific 2)
- Disc1 (disrupted in schizophrenia 1)
- Foxg1 (forkhead box G1)
- Zmiz1 (zinc finger, MIZ-type containing 1)
- Adat3 (adenosine deaminase, tRNA-specific 3)

Exact source: GO:0021852
